Organism: Homo sapiens
Source: miEAA, NPInter mature

microRNAs (3):
- hsa-miR-145-3p
- hsa-miR-489-3p
- hsa-miR-5195-3p

microRNA set: NONHSAG033258
